Organism: Homo sapiens
Source: miEAA, miRTarBase mature

microRNAs (3):
- hsa-miR-335-5p
- hsa-miR-574-5p
- hsa-miR-615-3p

microRNA set: PTPRU
